negative regulation of translation
Bos taurus, Gene Ontology annotations

Any process that stops, prevents, or reduces the frequency, rate or extent of the chemical reactions and pathways resulting in the formation of proteins by the translation of mRNA or circRNA.

Identifier: GO:0017148
Synonyms: down regulation of protein biosynthetic process; down-regulation of protein biosynthetic process; downregulation of protein biosynthetic process; negative regulation of protein anabolism; negative regulation of protein biosynthesis; negative regulation of protein biosynthetic process
Parent terms: is a regulation of translation; is a negative regulation of gene expression; is a negative regulation of protein metabolic process
Regulates: negatively regulates translation
Child terms with annotated genes: negative regulation of translation in response to stress (3); miRNA-mediated gene silencing by inhibition of translation (12); negative regulation of translational elongation (3); negative regulation of translational initiation (14); negative regulation of mitochondrial translation (1); negative regulation of cytoplasmic translation (7)
Aspect: biological process
Evidence codes: IBA biological aspect of ancestor; IEA electronic annotation; ISS sequence or structural similarity

Genes annotated directly (11):
- CAPRIN1 (cell cycle associated protein 1): involved in, ISS; IEA
- DDX6 (DEAD-box helicase 6): involved in, IBA; IEA
- DHX36 (DEAH-box helicase 36): involved in, ISS; IEA
- FXR1 (FMR1 autosomal homolog 1): involved in, IEA; ISS
- NANOS2 (nanos C2HC-type zinc finger 2): involved in, IBA; IEA
- NANOS3 (nanos C2HC-type zinc finger 3): involved in, IBA; IEA
- PUS7 (pseudouridine synthase 7): involved in, IEA; ISS
- RBM4 (RNA binding motif protein 4): involved in, ISS; IEA
- RIDA (reactive intermediate imine deaminase A homolog): involved in, ISS; IBA
- RPL13A (ribosomal protein L13a): involved in, ISS; IBA; IEA
- ZAR1L (zygote arrest 1 like): involved in, IBA; IEA; ISS

Genes annotated directly: involved in, IEA (29):
IGFBP5, SYNCRIP, IREB2, MIR448, EIF2AK2, CYFIP1, ENC1, GAPDH, RNF139, TRIM71, NANOS1, A0AAF6DM04, DAPK1, NUCLEOLIN, FMR1, ILF3, CNOT1, EIF4A3, SAMD4B, EPRS1, TIA1, SAMD4A, ZAR1, ZFP36L2, IFRD2,
LARP1, CPEB1, CPEB3, PCIF1

Genes annotated directly: involved in, IBA (6):
- EIF2AK3 (eukaryotic translation initiation factor 2 alpha kinase 3)
- PAIP2B (poly(A) binding protein interacting protein 2B)
- CNOT10 (CCR4-NOT transcription complex subunit 10)
- PAIP2 (poly(A) binding protein interacting protein 2)
- MRPL13 (mitochondrial ribosomal protein L13)
- PATL1 (PAT1 homolog 1, processing body mRNA decay factor)

Genes annotated directly: involved in, ISS (4):
- GRB7 (growth factor receptor bound protein 7)
- LSM14A (LSM14A mRNA processing body assembly factor)
- YBX1 (Y-box binding protein 1)
- QKI (QKI, KH domain containing RNA binding)

Further genes annotated to more specific terms (29):
SESN2, AGO4, EIF4EBP1, ALKBH3, CPEB2, RACK1, EIF6, EIF4G1, GIGYF1, WTIP, AGO2, TNRC6A, LIMD1, SHFL, DAP, EIF4EBP3, TPR, EIF4EBP2, DAPL1, EIF2AK4, C14H8orf88, AGO3, SRP9, MALSU1, ZFP36,
PARP16, AJUBA, EIF2S1, DNAJC3
